# ureidoglycolate lyase activity

Organism: Danio rerio
Source: Gene Ontology annotations
Aspect: molecular function
Evidence codes: IDA direct assay; IEA electronic annotation

Catalysis of the reaction: (S)-ureidoglycolate = glyoxylate + urea.

Genes annotated directly (1):
- ugl (ureidoglycolate lyase): enables, IDA PMID:37043529; IEA

Identifier: GO:0050385
Parent terms: is a amidine-lyase activity
